Phenotype: growth auxotrophic for tryptophan
Species: Schizosaccharomyces pombe
Database: PomBase single-locus phenotype annotations
Description: Auxotrophy in which a cell is unable to synthesize tryptophan, and therefore requires tryptophan in the medium for vegetative cell growth.
Identifier: FYPO:0005878
Synonyms: growth auxotrophic for tryptophan during vegetative growth; tryptophan auxotrophy
Parent terms: is a auxotrophy

Genes whose perturbation gives this phenotype (3):
- trp1 (anthranilate synthase component II): trp1- (unknown, Not assayed or wild type, cell growth assay) PMID:17248775
- trp3 (anthranilate synthase component I): trp3- (unknown, Not assayed or wild type, cell growth assay) PMID:17248775
- trp4 (phosphoribosylanthranilate transferase Trp4): trp4- (unknown, Not assayed or wild type, cell growth assay) PMID:17248775
